# synovial fluid

Organism: Homo sapiens
Source: Enrichr library Tissue Protein Expression from ProteomicsDB
Set type: proteins with high abundance in a cell line or tissue by mass spectrometry
Resource: https://www.proteomicsdb.org/

Genes (301):
AATF, ABCB9, ABO, ACKR5, ACR, ACSM3, ADAD2, ADAMDEC1, ADAMTSL3, ADAMTSL4, ADAP2, ADGRE2, ADH1C, AFF2, AFMID, ALOX15, ANKRD20A8P, AOAH, APOBEC3A, APOC4, ARHGAP31, ARHGAP6, ARHGEF15, ASGR2, ASTN1,
ATP10B, B3GNT2, BOD1L2, BPIFB3, BTN3A2, BTN3A3, C16orf46, C2CD2L, C6orf47, C9orf50, CABS1, CALHM6, CAMTA1, CAPN9, CAV2, CBLB, CC2D2B, CCDC40, CCDC82, CCL19, CD180, CD48, CD8A, CEBPZ, CEP63,
CFHR4, CGA, CHAD, CHCHD1, CHRNA2, CLEC12A, CLEC9A, COL24A1, CPA2, CPA5, CPSF4, CXCL13, CXCL5, CYP11B2, CYTH4, DDX27, DDX50, DDX52, DENND1C, DENND2D, DGAT1, DLG4, DNAAF2, DNAJB13, DUOXA2,
ELFN1, EPB41L4B, ERN2, EXOSC9, EYA4, FAM131A, FAM135A, FAM177B, FAM184A, FBXL5, FBXW12, FBXW2, FEM1A, FLRT3, FMO5, FUT2, FUT4, FUT7, FUT9, FYTTD1, G6PC3, GABRA2, GAD2, GARIN3, GAST,
GCG, GCH1, GLB1L, GMEB1, GNG8, GOT1L1, GPAT2, GPSM3, GRAMD1C, GRIA3, GRM7, GSG1, GYPC, GZMB, HES3, HMGB4, HPSE2, HSD17B2, HSF5, IFI44L, IGF1, IGSF9, IHH, IL34, IL4I1,
INCENP, INHBC, IRAK1BP1, IRF7, IRF8, ITPKA, KLRB1, KRT86, KXD1, LEKR1, LELP1, LEMD1, LILRB2, LINS1, LPXN, LRRC37A3, LRRC7, LUZP2, LYAR, LYPD4, MAF, MAGEB3, MAPK11, MARCO, MASP1,
MAST2, MIER1, MMP1, MMP10, MMP3, MMRN1, MORC1, MRPS21, MRTO4, MTHFSD, MTMR4, MTUS1, MYO9A, NADK, NCKAP5, NIPBL, NKPD1, NOB1, NOC4L, NPAT, NR1H3, NR5A1, NR6A1, NRBF2, NRG2,
NSUN7, OBI1, OMA1, ONECUT2, OR11A1, OR1L6, OR51F1, OR52N2, OR7G2, OTC, OVOS2P, PARVG, PCSK9, PCYT1B, PDE3B, PDGFRL, PDIA2, PDZD7, PEX11G, PGAP6, PHLDB2, PIGW, PLA2G7, PLEKHA7, PLEKHO1,
PON3, POTEI, PPIL6, PPP1R9B, PPP2R2B, PRF1, PRSS56, PSD4, PSTPIP1, PTPN22, PTPN7, PXK, PYHIN1, RAD54L, RAI1, RALGAPA2, RAP1GAP2, REG3A, RGS14, RILPL2, RINL, RNF2, ROR1, RPF2, RPL36AL,
SCARF2, SFMBT2, SGSM3, SH2D3C, SH3BP5L, SHH, SHROOM3, SKAP2, SLAMF6, SLC22A23, SLC30A5, SLC38A7, SLC39A5, SLC40A1, SLC4A3, SLC4A9, SLC5A5, SLF1, SNRNP40, SOX4, SPACA5, SPACA7, SPATA13, SPATA16, SPATA22,
SPON2, SST, ST6GALNAC6, ST8SIA1, ST8SIA5, STAP1, STX19, SUN3, SYP, SYT12, SYT6, TBC1D10C, TEAD3, TEK, TEKT3, THPO, TIGD1, TIMD4, TMEM198, TMEM39B, TMPRSS5, TP53I11, TPCN2, TPPP2, TRAF3IP3,
TRAF4, TRIM42, TSGA10, TTC36, TTC39A, TULP4, USP31, USP33, UTP3, VSIG10, WBP2NL, WNK2, WSCD1, ZC3H18, ZFYVE16, ZMYM1, ZMYM4, ZNF197, ZNF22, ZNF281, ZNF354B, ZNF510, ZNF680, ZNF786, ZPBP2,
ZWILCH
